hsa-miR-148b
Homo sapiens, Harmonizome dataset TargetScan Predicted Conserved microRNA Targets

Link: http://www.targetscan.org/cgi-bin/targetscan/vert_70/targetscan.cgi?mirg=hsa-miR-148b
Set type: microRNA
Association: target gene-microRNA associations predicted using conserved miRNA seed sequences
Measurement: association by computational motif search

Genes (691):
B4GALT5, CDC14A, LEPROTL1, ERRFI1, GADD45A, ABCB7, UBAP2L, TEK, CCT6A, USP32, HBS1L, LBR, WDFY4, NPEPL1, ADGRB3, PHAX, NOL4L, MED12L, OSBPL11, MMP15, CDK5R1, TGFA, BTBD3, EOGT, B4GALT6,
XPO4, CABP7, CCDC6, MMD, SIK1, SOS2, OBI1, YTHDC2, DDAH1, DIPK2A, LRP2, ZNF274, IL6ST, NPTX2, CAND1, MAP3K9, YWHAB, NRP1, QKI, BCL2L11, ATP6AP2, MIER1, TMEM132B, HOXC8, CNTN4,
SYNJ1, C1GALT1, TRAK2, USP6, AGO4, FXR1, USP48, RAB34, UCP3, MACIR, DOCK6, MEOX2, COL4A1, DMXL1, TOMM70, ST18, ATP7A, ZFYVE26, SESTD1, ERBB3, DNMT1, JMY, ARL6IP1, MLLT10, NPTN,
WDR20, CTSA, ESRRG, EPB41L5, NHS, DNAJB12, STX3, ITGA11, LIPA, ARFIP1, CCKBR, ATP2B4, PDE5A, WNT1, VCF2, EYA3, SOS1, MNT, PTEN, NCKIPSD, SESN2, LYSMD2, INHBB, CUL5, MAFB,
SLC25A43, FEZ2, MMP13, COL2A1, MRAS, ITSN2, TANC1, NEURL4, MAP3K4, PNPLA6, PRNP, LRRC41, VCF1, GTF2H1, ESCO1, TNRC6A, PIK3C2A, SRSF11, ZNF322, S1PR1, SNAP91, ELF5, DMPK, TMEM54, AGO1,
AHDC1, AP4E1, SPIRE1, PPP6R1, CIITA, LINC02860, SLC16A6, TMEM266, NRAS, HOMER1, DEDD, LMAN1, PITPNM2, HLA-A, ARF4, PCYT1B, DLGAP1, SCAP, RASSF8, STX6, TMEM52B, SMS, ALCAM, TMEM9B, MTMR14,
PIGA, MAGI1, PBXIP1, KLF5, ASPH, EIF4E3, ADGRF5, CLCN6, GMFB, KCNAB1, OTX2, DPYSL5, ADAMTS18, MDFIC, FAM161A, MARCHF3, PRICKLE2, NOL4, BCLAF3, INO80, NCOA1, IGF1, SPRYD7, ZDHHC7, GPR137C,
TMEM63B, PTPN14, SKIDA1, ZNRF1, FMR1, CHMP4B, GAPVD1, PHF3, RELCH, SNN, MTMR1, GPATCH8, FBXL19, NFIX, AKAP1, NOG, NDP, INVS, EPN2, TBC1D8, ST8SIA3, JARID2, FAM184A, ITGA5, BMP3,
ABCA1, FBN1, DENND4C, NRARP, FAM43A, HLA-DQB2, SLC25A44, WDR47, USP4, ARHGAP21, TGFB2, NAT14, E2F7, HLA-DQB1, ABCD3, ATP8A1, SSR1, RNF38, MTMR12, RASAL1, ROBO2, BRPF1, CYTH3, ZDHHC23, MAF1,
SECISBP2L, RGMA, STARD13, KLF4, CYB5R4, LIX1, UBFD1, RAB12, ELAVL2, EGR3, PWWP3B, ATP2A2, NSD2, MTMR6, LYSMD3, DCP2, PIK3IP1, GAP43, CDK19, TAF4B, UHMK1, MITF, SLC13A2, EML6, PIK3R3,
ATP11A, MTSS2, FOXF1, ZDHHC22, ATXN1, COL6A3, PDIA3, SKP1, TSPAN18, LMTK2, TNFRSF1B, PI4KA, DCUN1D4, F3, USP7, SBF2, PDE4D, FAM168B, LRP8, PLAA, MTMR9, MRPS10, ZFPM2, USF1, PHACTR2,
MTCL1, TGIF2, SNAPIN, ISM1, TFDP2, SACS, OTUD4, NFAT5, ARL8B, MTMR10, DSC2, ESR1, WASHC2C, TBC1D5, EFNB2, RMND5A, DDX6, ACVR1, SPTLC3, MDM4, CHST1, KIAA1549, ROBO1, CEP63, GOLT1B,
PPP1CB, DYRK1B, RBM24, SLC7A5, TMED7, ANKRD13A, SULF1, WASHC2A, AMER1, ADAMTS15, AGFG1, SYT4, ATP1A2, MOSPD1, MTF1, PTCD3, SUDS3, CADM1, ADCY2, PDK1, CHD1, ZCCHC2, NT5C3A, HECW2, WNT10B,
JPH3, WASL, TMEM121B, RSBN1L, ATG14, TNRC6C, PTGES3, SERPINE1, GLRX5, CDK8, EPS15, UBE2W, AKAP7, GABRA1, TMSB4X, CHD7, PTGS1, SNRK, PPP1R10, DNAJB4, CS, MASP1, TMSB4XP8, BCL7B, PNRC2,
MAFG, FAM234A, ROCK1, SMIM13, SLC2A1, POU3F2, PHF20, TENT2, GNS, GDF6, LTBP1, RUBCN, DDHD2, TAF4, VAV2, MGAT4A, FUT9, LAMA4, SGCB, ZBTB18, SIX4, ADAMTS19, ZDHHC17, RLIM, LIN28B,
BACH2, RAI14, ARHGAP20, ARK2N, DYNLL2, BHLHE41, YPEL3, ZNF217, CCDC85A, PRKAG2, SMIM17, MPPED2, PDK4, CHRNB2, CDKN1B, USP33, TET2, STRADB, NAP1L1, UBE2D1, RALGAPB, MRPS25, MEX3C, LDLR, PPARGC1B,
CCDC71, GPCPD1, GPRC5B, CSF1, CHD9, SRPK2, NEUROD1, RXFP2, STK38L, USP12, CDON, HHEX, NEURL1B, FOSB, SZRD1, CERS6, FBXO11, ARRDC3, CAV2, DHRS13, ITPK1, DNAJC16, MACROH2A1, PTPRM, PLEKHH1,
ABL2, ELAPOR2, CDC25B, DLL4, KIT, TNRC6B, KPNA4, MIGA2, SMAD5, UBN2, ATG4D, C12orf76, SCAF11, SMIM12, FBN3, POU4F2, BAZ2B, UBXN1, ARHGEF12, CNOT6, HLF, COG5, DNAJC18, ZNF704, ZBTB8A,
RALBP1, ERLIN1, PRKAA1, LYSMD1, CEBPG, HSPA4L, KIAA1217, LRP4, PREX1, SLC24A4, TSPOAP1, NPTX1, SAMTOR, RCC2, BAHCC1, SPIN1, SH2B3, ITGA9, NCEH1, ADAMTS5, RAB14, LIMD2, TXNIP, PPP1R9B, EMX2,
CLOCK, ZBED4, MOB1B, LRCH1, CTTNBP2NL, TSPYL1, ITGB8, CBLL1, FAM81A, C2orf68, UBE4B, CDK13, ULK3, PTPRD, NUMA1, DICER1, EPAS1, ZC3H12C, FLOT2, SNX27, SLC5A3, CPT1A, FBXO28, AQP11, UHRF1,
PPP1R12A, HMGA2, ADAM17, SLF2, RAB24, PPP1R9A, UBE2D3, ACVR2B, FOXK2, STX11, MOSMO, VASH2, STT3A, PRRG1, RICTOR, ETNK1, EZH1, CPEB4, SPTY2D1, SOX5, MBOAT2, DMRTA2, NAA15, TIGD5, C6orf136,
PLPP3, TRAK1, PATL1, PPARGC1A, CANX, DCK, GGA2, DSTYK, EPB41L1, DLG2, SLC45A3, GLG1, IGDCC4, ARID3A, CNR1, IPO5, GATAD2B, PRR5L, RNPEPL1, FRYL, SMAD2, ZNF784, TMCC3, USP47, TBL1XR1,
RBFOX2, NOVA1, SFMBT1, MDGA2, TPP1, MET, KLF6, RORA, PHIP, SOCS3, TFRC, SH3TC2, SIRT7, ZFHX3, SLC7A11, DYRK1A, GAS1, KAT7, AJUBA, DPP9, TMSB10, KCNH1, KDM6B, HDGF, KLHL5,
SBNO1, SLC2A3, EXTL3, TRIM3, MAF, SCML2, ANK2, PRDM15, CRTC3, PSEN1, CPD, MXD1, NCS1, SYNCRIP, AMMECR1, NAB1, DCP1A, ARHGEF17, MAP1B, KDM7A, CNN1, ZMAT3, TNXB, KCNQ4, NLK,
MLEC, ZBTB7A, STXBP5L, PHC3, CREB3L2, KLC2, ZNF618, LIN28A, UBE3B, KIAA0232, RAB35, ABTB3, AP1G1, VANGL1, RNF144B, RUNX1T1, TGOLN2, BRWD3, KMT2A, GPR180, CPLX3, ELMO1, MYBL1, MTA2, PPARD,
SMARCD1, ZBTB44, CASZ1, MPRIP, RC3H1, E2F3, RNF44, LRFN1, TEAD1, TRPS1, ATXN7L1, OXSR1, PLP1, KCNQ5, PODXL, MLLT6, SENP5, SERBP1, SYT2, MPP2, ERMP1, KPNA1, BCL7A, SOX11, TXLNG,
CDK6, CAMK2A, TNPO1, EPHA8, LCOR, ANKRD52, DUSP8, HMGB3, NFYA, ETV1, BCL11A, SH3KBP1, HIF1AN, FGF2, IKZF1, BNIP5, MAP3K2, ARK2C, SOBP, PHF24, SYT1, TCF4, TMEM127, BAZ2A, ASPNAT,
NSD1, FBXO33, BCL2L2, CUX1, SHANK2, B4GALT2, FMNL3, PTGR3, NCAM1, ZHX3, MED1, KLHL18, CBX5, SLC24A2, SH3PXD2A, SPRY3
